Organism: Homo sapiens
Source: Probes & Drugs

Targets (6):
- ABCB11 (ATP binding cassette subfamily B member 11): biochemical pActivity 5.01; cellular pActivity 4.9
- ABCC3 (ATP binding cassette subfamily C member 3): cellular pActivity 4.34
- ABCC4 (ATP binding cassette subfamily C member 4 (PEL blood group)): cellular pActivity 4.55
- EDNRA (endothelin receptor type A): antagonist; biochemical pActivity 8.0
- EDNRB (endothelin receptor type B): antagonist; biochemical pActivity 5.01
- PDE4A (phosphodiesterase 4A): biochemical pActivity 4.6

Compound: SITAXENTAN
